Relations of Homo sapiens BEND6 in MSigDB transcription factor motif sets, through Pathway Commons

BEND6 has its expression controlled by CEBPA; DBP; ELF1; ESRRA; FOXA1; FOXJ1; FOXO4; HNF1A; JUN; KLF12; PAX4; SF1; SP1; SPI1; TCF3.